Organism: Homo sapiens
Source: Alliance of Genome Resources disease annotations
Evidence codes: IAGP association of genotype and phenotype; IEA electronic annotation

Associated genes (1):
- CNTN1 (contactin 1): implicated via orthology, IEA based on Cntn1 (Mmu) | implicated, IAGP

Disease: Compton-North congenital myopathy
A congenital myopathy that has material basis in homozygous mutation in the CNTN1 gene on chromosome 12q12 and that is characterized antenatally, by fetal akinesia, intrauterine growth restriction and polyhydramnios, and, following birth, by severe neonatal hypotonia, severe generalized skeletal, bulbar and respiratory muscle weakness, multiple flexion contractures, and normal creatine kinase serum levels.
Identifier: DOID:0080101
Synonyms: CMYO12; CMYP12; CNTN1-RELATED CONDITION; congenital myopathy 12; MYPCN
Parent terms: is a autosomal recessive disease; is a physical disorder; is a congenital myopathy; is a congenital myasthenic syndrome
